microRNA set: RP11-137L10.6
Species: Homo sapiens
Database: miEAA, NPInter mature

microRNAs (1):
hsa-miR-106a-3p
